Organism: Homo sapiens
Source: ChEA3 tissue library, lymphatic
Content: genes co-expressed with the factor in samples of this tissue

Co-expressed genes (300):
SMAD9, SOCS6, PHKA1, KRABD2, EEF1A1P1, ANKRD50, PCDHGA4, FKBP9P1, PCDHB10, CNTNAP3P2, PEX11A, CPLANE2, MPDZ, LRRC40, ZNF8-ERVK3-1, NME5, NRG3, RP11-613M10.9, PTCHD4, EEF1A1P9, GTF2IRD2P1, RP11-796G6.1, IBTK, PIGK, SAMD13,
FTH1P7, ZBTB42, AL021546.6, ODAD2, ELAPOR2, ACTG1P4, DOCK1, SPTBN2, HSDL1, RP5-828K20.1, RP11-61N20.3, RPGRIP1L, DIAPH3, KLHL23, UGT2A1, IPO11, DYNC1I2, TRMT10A, KHDRBS3, RP11-79L9.2, MORF4L2, RLIM, RP5-875O13.7, LINGO2, PRTFDC1,
PCDHB3, SRRM3, EEF1A1P19, INTS7, ZZZ3, PSG4, RP4-569D19.5, RP11-488L18.1, HTR7P1, RIMS1, NDUFS1, PSG1, TMEM237, SMAD5, ZNF887P, HSP90AA6P, ZNF658, HOXD9, FAF1, NPM1P35, NCKAP1, FGF22, TLCD5, MBLAC2, PCDHGB5,
TUBAP2, CDC27, CCDC43, PCDHB18P, RP11-20I23.1, PALS1, CHEK2P2, RP11-463D19.2, TRIM60P19, ERC2, FAXC, ACTBP11, SUMF1, RP11-977G19.10, HMGB1P11, IDE, MTCO1P22, USP31, PRKG2, SPIN1, SAR1A, CH17-296N19.1, CTB-16J4.1, AC021106.1, PSG9,
YWHAZP2, RP11-475E11.9, PCDH11X, TMEM253, BZW1P2, ARHGEF37, BMS1P12, HMGN2P3, GPR180, RPS2P48, NHSL1, TEAD4, YWHAEP5, NALF2, ARL6IP1, AC145141.1, RP11-1166P10.1, KIAA1586, PCP4, CH17-12M21.1, LRP6, MYOZ2, CTC-429P9.4, DIMT1, RP11-211A18.2,
HBS1L, YBX1P1, TMEM240, WNT6, TMEM108, RAC3, STK32A, PRRG4, PCLO, TPI1P1, PMS2, TSNAX-DISC1, ZNF625, TMEM239, RP11-47I22.4, FP325317.1, EEF1A1P29, PMCHL2, ASNSD1, TMED2, HNRNPCP6, IMPACT, NFIB, GLRB, IRX2,
RP11-886H22.1, CARD6, ZC2HC1A, RP1-99E18.2, FAM114A1, RPL7P11, GCNT2, PCDHB12, SMIM18, PLAA, DBF4P1, ENAH, AP002962.1, RP13-492C18.2, SNTB2, SCML2, FEM1A, RAC1P4, RP11-110J1.2, GPRASP2, EXOC1, UFL1, RUNX1T1, YWHAZP4, EPRS1,
BMX, AC016734.2, NACA2, ATF4P3, FAM86C2P, ANKRD36B, CEACAMP10, STXBP1, COPRS, CNTNAP3, DYRK3, LDHAL6FP, STARD8, FDPSP2, USP13, RAB11A, POU3F2, ADAM11, USP33, AQP10, SEMA3E, CAVIN4, KLHL10, PIR, MTND3P22,
RP11-574F21.3, HIBCH, ZNF479, TWSG1, PANX3, ZMPSTE24, ZNF702P, RPS3AP39, NHSL2, RP11-234A1.1, CEP57L1, RPL18AP15, MSI1, RCOR2, FAM90A17, RP1-4G17.5, TRAPPC3, KCNMB3P1, MYO6, HNRNPH1P3, AC009948.7, FASTKD2, RP11-552O4.2, PSG6, RPL7P59,
AP000361.2, RP11-522B15.6, SNRPD2P1, RP4-792G4.3, ZNF77, CICP9, KCTD9P3, DDX10, KCND2, ANO10, ZNF90P3, STK3, PTTG3P, ADGRA1, GAPDHP72, CPNE6, TMEM25, FZD6, ACRV1, RP6-159A1.2, CEACAMP11, NOTUM, SHC1P1, RP11-713C19.2, DYNLL1P1,
PRDX1P1, MAP1B, NBEAL1, DDB1, RP11-560B16.5, RP11-311D14.1, RP1-136J15.5, RP3-481A17.1, PAICSP4, XPOTP1, VSIG10, RP5-837M10.1, GTF2IRD1P1, THAP12P1, OSBPL9P2, SLC31A1P1, RP11-15K19.2, RP1-203P18.1, ZMAT4, SOX1, CDKN1C, AC104131.1, UBE2V1P11, IFTAP, DNAJB3P,
AL356806.3, RP1-179P9.3, GAPDHP24, SPMAP2, CHST9, CNTNAP3B, ACSS2, RP11-697H10.1, SGO1P1, DNAJC6, CDIN1, RP11-249L21.4, MTND1P35, CTC-575C13.4, AC009487.6, C18orf63, BRAFP1, ATOH1, IGFBPL1, RP11-321E2.8, AC136352.2, RP11-568G20.2, RP11-321E2.9, AKIRIN1P1, C2orf69P3

Transcription factor: ZSCAN31 (zinc finger and SCAN domain containing 31)
